Gene list: webbed neck
Species: Homo sapiens
Database: Harmonizome dataset HPO Gene-Disease Associations
Description: Pterygium colli is a congenital skin fold that runs along the sides of the neck down to the shoulders. It involves an ectopic fibrotic facial band superficial to the trapezius muscle. Excess hair-bearing skin is also present and extends down the cervical region well beyond the normal hairline. (Human Phenotype Ontology, HP_0000465)
Link: http://compbio.charite.de/hpoweb/showterm?id=HP:0000465
Set type: phenotype
Association: gene-phenotype associations by mapping disease genes to disease phenotypes
Measurement: association by data aggregation

Genes (47):
FOXC2, MEOX1, GLE1, PTPN11, SEMA3E, GPC3, GATA2, BMPER, B3GLCT, A2ML1, RAF1, BRAF, NAA10, KRAS, AMER1, PIGL, ACTB, RB1, CHRND, RPS19, TNNT3, ACTG1, GPC4, TNNI2, MYH3,
TPM2, SMS, GDF3, MAP2K1, KAT6B, IRX5, NF1, CHD7, SOS1, GDF6, RAPSN, HRAS, CHRNA1, MEGF8, BCOR, MAP2K2, SHOC2, CHRNG, MKS1, B3GAT3, RIT1, NRAS
